Organism: Mus musculus
Source: Gene Ontology annotations
Aspect: molecular function
Evidence codes: IEA electronic annotation; ISO sequence orthology

Genes annotated directly (4):
- Pcsk9 (proprotein convertase subtilisin/kexin type 9): enables, IEA; ISO
- Kif5c (kinesin family member 5C): enables, IEA
- Apoa1: enables, IEA; ISO
- Apoa2: enables, IEA; ISO

Further genes annotated to more specific terms (3):
Abca12 Nr1h2 Cdc42

GO term: apolipoprotein receptor binding
Binding to an apolipoprotein receptor.
Identifier: GO:0034190
Parent terms: is a signaling receptor binding
Child terms with annotated genes: apolipoprotein A-I receptor binding (4)
